# motor neuron axon guidance

Organism: Homo sapiens
Source: Harmonizome dataset GO Biological Process Annotations 2015
Set type: biological process

The process in which the migration of an axon growth cone of a motor neuron is directed to a specific target site in response to a combination of attractive and repulsive cues. (Gene Ontology, GO_0008045)

Genes (25):
- ALCAM (activated leukocyte cell adhesion molecule)
- CDK5 (cyclin dependent kinase 5)
- CHN1 (chimerin 1)
- CXCL12 (C-X-C motif chemokine ligand 12)
- CXCR4 (C-X-C motif chemokine receptor 4)
- EGR2 (early growth response 2)
- EPHA4 (EPH receptor A4)
- ERBB2 (erb-b2 receptor tyrosine kinase 2)
- ETV4 (ETS variant transcription factor 4)
- FGF8 (fibroblast growth factor 8)
- HOXA1 (homeobox A1)
- HOXA2 (homeobox A2)
- LHX1 (LIM homeobox 1)
- LHX3 (LIM homeobox 3)
- LHX4 (LIM homeobox 4)
- LHX9 (LIM homeobox 9)
- MNX1 (motor neuron and pancreas homeobox 1)
- MYCBP2 (MYC binding protein 2)
- NOG (noggin)
- NRP1 (neuropilin 1)
- PLXNA3 (plexin A3)
- SEMA3A (semaphorin 3A)
- SEMA3F (semaphorin 3F)
- SLIT1 (slit guidance ligand 1)
- SLIT2 (slit guidance ligand 2)

Link: http://amigo.geneontology.org/amigo/term/GO:0008045
